# Transmembrane transport: amino acid

Organism: Caenorhabditis elegans
Source: WormCat

Genes (37):
- aat-1 (Large neutral amino acids transporter small subunit 1)
- aat-2 (Amino Acid Transporter)
- aat-3 (Large neutral amino acids transporter small subunit 1)
- aat-4 (Amino acid transporter)
- aat-5 (Amino Acid Transporter)
- aat-6 (Amino acid transporter protein 6)
- aat-7 (Amino Acid Transporter)
- aat-8 (Amino acid transporter)
- aat-9 (Amino acid transporter)
- atgp-1 (Aamy domain-containing protein;alpha-glucosidase)
- atgp-2 (Glycosyl hydrolase family 13 catalytic domain-containing protein)
- B0454.6 (Cationic amino acid transporter C-terminal domain-containing protein)
- C03A3.2 (Transmembrane protein 104 homolog)
- cat-1 (Major facilitator superfamily (MFS) profile domain-containing protein)
- ctns-1 (Cystinosin homolog)
- F13H10.3 (Amino acid transporter transmembrane domain-containing protein;Sodium-coupled neutral amino acid transporter 9 homolog)
- F21D12.3 (Amino acid transporter transmembrane domain-containing protein)
- glt-3 (Putative sodium-dependent excitatory amino acid transporter glt-3)
- glt-4 (Amino acid transporter;Putative sodium-dependent excitatory amino acid transporter glt-4)
- glt-5 (Amino acid transporter)
- glt-6 (Putative sodium-dependent excitatory amino acid transporter glt-6)
- laat-1 (Lysosomal amino acid transporter 1)
- pept-1 (Peptide transporter family 1)
- pept-2 (Peptide transporter family 2)
- pept-3 (Peptide transporter 3)
- R02F2.8 (Amino acid transporter transmembrane domain-containing protein)
- skat-1 (putative amino acid transporter skat-1)
- slc-36.1 (Amino acid transporter transmembrane domain-containing protein)
- slc-36.2 (Amino acid transporter transmembrane domain-containing protein)
- slc-36.3 (Amino acid transporter transmembrane domain-containing protein)
- slc-36.4 (Amino acid transporter transmembrane domain-containing protein)
- slc-36.5 (Amino acid transporter transmembrane domain-containing protein)
- Y18D10A.23 (Amino acid transporter transmembrane domain-containing protein)
- Y32F6A.4 (Amino acid transporter transmembrane domain-containing protein)
- Y4C6B.2 (Amino acid transporter transmembrane domain-containing protein)
- Y51F10.4 (Aa_trans domain-containing protein;Amino acid transporter transmembrane domain-containing protein)
- Y59H11AR.4 (Amino acid transporter transmembrane domain-containing protein)
